Narrowing
Homo sapiens, Harmonizome dataset DisGeNET Gene-Disease Associations

Link: https://www.disgenet.org/browser/0/1/0/C3854333
Set type: disease
Association: gene-disease associations curated from genetic association studies
Measurement: genetic association by data aggregation from genome-wide association and other genetic association studies

Genes (7):
CRHR1, ESR1, FLNA, IQSEC2, PPARG, TSPAN33, WIPF1
